Organism: Homo sapiens
Source: TransmiR v3, ChIP-seq

Level 1: binding at a predicted promoter (65):
hsa-mir-10397, hsa-mir-1180, hsa-mir-12119, hsa-mir-12122, hsa-mir-12130, hsa-mir-12136, hsa-mir-1227, hsa-mir-1271, hsa-mir-129-2, hsa-mir-1301, hsa-mir-1302-10, hsa-mir-1302-3, hsa-mir-1343, hsa-mir-21, hsa-mir-23b, hsa-mir-24-1, hsa-mir-2467, hsa-mir-27b, hsa-mir-3124, hsa-mir-3145, hsa-mir-3680-2, hsa-mir-3691, hsa-mir-3913-1, hsa-mir-3913-2, hsa-mir-3940,
hsa-mir-4440, hsa-mir-4441, hsa-mir-4520-2, hsa-mir-4522, hsa-mir-4633, hsa-mir-4660, hsa-mir-4678, hsa-mir-4716, hsa-mir-4726, hsa-mir-4728, hsa-mir-4734, hsa-mir-4757, hsa-mir-4784, hsa-mir-4785, hsa-mir-4793, hsa-mir-484, hsa-mir-5004, hsa-mir-5093, hsa-mir-5194, hsa-mir-548f-3, hsa-mir-564, hsa-mir-5692c-2, hsa-mir-5696, hsa-mir-6073, hsa-mir-6080,
hsa-mir-6081, hsa-mir-626, hsa-mir-6505, hsa-mir-6506, hsa-mir-6529, hsa-mir-670, hsa-mir-6753, hsa-mir-6775, hsa-mir-6789, hsa-mir-6810, hsa-mir-6859-2, hsa-mir-7-3, hsa-mir-8075, hsa-mir-885, hsa-mir-9986

Level 2: binding at a promoter supported by high-throughput data (147):
- hsa-mir-4804
- hsa-mir-6817
- hsa-mir-877
- hsa-mir-7106
- hsa-mir-4453
- hsa-mir-4706
- hsa-mir-3192
- hsa-mir-3140
- hsa-mir-628
- hsa-mir-6766
- hsa-mir-6516
- hsa-mir-3150a
- hsa-mir-6512
- hsa-mir-1289-1
- hsa-mir-1292
- hsa-mir-580
- hsa-mir-5091
- hsa-mir-2277
- hsa-mir-6514
- hsa-mir-4723
- hsa-mir-4771-2
- hsa-mir-7111
- hsa-mir-627
- hsa-mir-1539
- hsa-mir-6862-1
- hsa-mir-6125
- hsa-mir-3651
- hsa-mir-4506
- hsa-mir-588
- hsa-mir-593
- hsa-mir-4485
- hsa-mir-103a-1
- hsa-mir-4503
- hsa-mir-6759
- hsa-mir-548aw
- hsa-mir-4438
- hsa-mir-4765
- hsa-mir-1278
- hsa-mir-4263
- hsa-mir-3163
- hsa-mir-6866
- hsa-mir-3654
- hsa-mir-5009
- hsa-mir-320b-2
- hsa-mir-6805
- hsa-mir-548o-2
- hsa-mir-4639
- hsa-mir-1273d
- hsa-let-7i
- hsa-mir-6758
- hsa-mir-624
- hsa-mir-6806
- hsa-mir-664a
- hsa-mir-586
- hsa-mir-4720
- hsa-mir-2278
- hsa-mir-6804
- hsa-mir-3146
- hsa-mir-499a
- hsa-mir-6752
- hsa-mir-630
- hsa-mir-7-1
- hsa-mir-4727
- hsa-mir-555
- hsa-mir-3128
- hsa-mir-4774
- hsa-mir-103a-2
- hsa-mir-2909
- hsa-mir-7703
- hsa-mir-6844
- hsa-mir-2110
- hsa-mir-609
- hsa-mir-5706
- hsa-mir-6859-3
- hsa-mir-3662
- hsa-mir-6852
- hsa-mir-3130-2
- hsa-mir-30c-1
- hsa-mir-4782
- hsa-mir-6735
- hsa-mir-6862-2
- hsa-mir-548bb
- hsa-mir-6803
- hsa-mir-4646
- hsa-mir-1303
- hsa-mir-3115
- hsa-mir-30e
- hsa-mir-30d
- hsa-mir-6797
- hsa-mir-4512
- hsa-mir-550a-1
- hsa-mir-635
- hsa-mir-581
- hsa-mir-3655
- hsa-mir-5094
- hsa-mir-4721
- hsa-mir-6812
- hsa-mir-6868
- hsa-mir-644a
- hsa-mir-544b
- hsa-mir-4448
- hsa-mir-3064
- hsa-mir-4730
- hsa-mir-3646
- hsa-mir-4515
- hsa-mir-6783
- hsa-mir-933
- hsa-mir-762
- hsa-mir-558
- hsa-mir-4642
- hsa-mir-6854
- hsa-mir-3157
- hsa-mir-33a
- hsa-mir-320a
- hsa-mir-4295
- hsa-mir-6801
- hsa-mir-4434
- hsa-mir-4504
- hsa-mir-940
- hsa-mir-1322
- hsa-mir-5000
- hsa-mir-3122
- hsa-mir-6802
- hsa-mir-5047
- hsa-mir-5001
- hsa-mir-4470
- hsa-mir-4779
- hsa-mir-4459
- hsa-mir-6781
- hsa-mir-5697
- hsa-mir-1291
- hsa-mir-4644
- hsa-mir-4781
- hsa-mir-5089
- hsa-mir-6780b
- hsa-mir-30b
- hsa-mir-1285-1
- hsa-mir-6853
- hsa-mir-3677
- hsa-mir-589
- hsa-mir-4738
- hsa-mir-1236
- hsa-mir-4707
- hsa-mir-186
- hsa-mir-562
- hsa-mir-3607
- hsa-mir-636

Transcription factor: ZNF350 (zinc finger protein 350)
